# CAGGGAC

Organism: Homo sapiens
Source: miEAA, miRBase Seed family mature

microRNAs (1):
- hsa-miR-211-3p
